PMC9169495-cd-21-0813 Supplementary Methods And Figures suppst1-st10.docx-7-ABL1 ABL1
Homo sapiens, Enrichr library Rummagene kinases

Study: PMC9169495
Set type: gene sets mined from supplementary tables of open-access papers
Resource: https://rummagene.com/

Genes (23):
AR, ATRX, BCL6, ASXL1, AKT2, ARID1A, AKT1, AURKA, BAP1, ATR, APC, ATM, ALK, AXL, ARFRP1, BCL2L2, AURKB, BCL2, BARD1, AKT3, ARID2, ARAF, BCOR
